Organism: Dictyostelium discoideum
Source: Gene Ontology annotations
Aspect: cellular component
Evidence codes: IBA biological aspect of ancestor; IEA electronic annotation; ISS sequence or structural similarity

Genes annotated directly (17):
- amiB (hypothetical protein): part of, IEA; ISS PMID:18515835
- med1 (hypothetical protein): part of, IEA; ISS PMID:18515835
- med10 (hypothetical protein): part of, IEA
- med12 (hypothetical protein): part of, IEA; IBA; ISS PMID:18515835
- med14 (hypothetical protein): part of, IEA; IBA; ISS PMID:18515835
- med16 (hypothetical protein): part of, IBA; ISS PMID:18515835
- med17 (hypothetical protein): part of, IEA; IBA; ISS PMID:18515835
- med20 (hypothetical protein): part of, IEA
- med21 (hypothetical protein): part of, IEA; IBA; ISS PMID:18515835
- med24 (hypothetical protein): part of, IEA; IBA; ISS PMID:18515835
- med26 (hypothetical protein): part of, ISS PMID:18515835
- med28 (hypothetical protein): part of, IBA; ISS PMID:18515835
- med29 (hypothetical protein): part of, ISS PMID:18515835
- med31 (hypothetical protein): part of, IEA; IBA; ISS PMID:18515835
- med4 (hypothetical protein): part of, IEA; ISS PMID:18515835
- med6 (hypothetical protein): part of, IEA; IBA; ISS PMID:18515835
- med9 (hypothetical protein): part of, IEA

Genes annotated directly: part of, IBA (28):
cdk8, cycC, DDB_G0268102, DDB_G0268502, DDB_G0269810, DDB_G0272534, DDB_G0276125, DDB_G0276677, DDB_G0277043, DDB_G0277611, DDB_G0277687, DDB_G0277749, DDB_G0278209, DDB_G0279979, DDB_G0281251, DDB_G0282187, DDB_G0282849, DDB_G0283357, DDB_G0283797, DDB_G0285031, DDB_G0285389, DDB_G0289413, DDB_G0290989, DDB_G0291432, DDB_G0293544,
med23, med25, mybF

Genes annotated directly: part of, IEA; IBA (5):
med11, med18, med22, med27, med7

GO term: mediator complex
A protein complex that interacts with the carboxy-terminal domain of the largest subunit of RNA polymerase II and plays an active role in transducing the signal from a transcription factor to the transcriptional machinery. The mediator complex is required for activation of transcription of most protein-coding genes, but can also act as a transcriptional corepressor. The Saccharomyces complex contains several identifiable subcomplexes: a head domain comprising Srb2, -4, and -5, Med6, -8, and -11, and Rox3 proteins; a middle domain comprising Med1, -4, and -7, Nut1 and -2, Cse2, Rgr1, Soh1, and Srb7 proteins; a tail consisting of Gal11p, Med2p, Pgd1p, and Sin4p; and a regulatory subcomplex comprising Ssn2, -3, and -8, and Srb8 proteins. Metazoan mediator complexes have similar modular structures and include homologs of yeast Srb and Med proteins.
Identifier: GO:0016592
Synonyms: L mediator complex; Srb-mediator complex
Parent terms: is a nuclear protein-containing complex
